Organism: Homo sapiens
Source: miEAA, miRTarBase mature

microRNAs (11):
- hsa-miR-203a-3p
- hsa-miR-30b-3p
- hsa-miR-4264
- hsa-miR-4302
- hsa-miR-4635
- hsa-miR-4695-3p
- hsa-miR-4797-3p
- hsa-miR-526b-5p
- hsa-miR-570-3p
- hsa-miR-578
- hsa-miR-6733-3p

microRNA set: CXXC4
